Organism: Caenorhabditis elegans
Source: TargetScan Worm 6.2
Method: predicted from conserved seed matches in 3' UTRs; 8mer sites are usually the strongest, then 7mer-m8 and 7mer-A1

Predicted targets with a conserved site (174):
dnj-20, ctdh-1, nas-4, flp-11, tent-5, F18G5.6, fkh-7, T24B8.7, F45D3.3, pdf-2, eat-16, elo-3, F35C11.5, mrps-26, chd-7, rgs-4, rpn-11, mec-1, C13G3.1, ccf-1, unc-73, mom-5, ifet-1, F58H1.7, C05C8.7,
kin-20, zipt-16, cox-4, apl-1, atfs-1, mab-3, nlp-53, lin-14, lec-12, ntl-2.1, mrck-1, cpna-4, unc-76, rga-9, pal-1, flwr-1, sek-1, clh-1, nsph-1.1, nlp-8, hil-1, T24B8.4, swsn-7, skn-1, let-92,
inx-1, blmp-1, gsa-1, hcp-1, pkc-1, npp-9, lrk-1, ptr-25, D2005.6, mcm-3, F41E6.7, nlp-88, ztf-11, F26A10.2, Y97E10C.1, erp-44.1, ari-2, ZK1098.3, pde-3, mtcl-1, T26C5.3, T27E4.7, shl-1, T19H5.4, phac-1,
atp-2, tpa-1, flp-10, ser-3, men-1, ell-1, nssp-16, C30F8.3, pde-2, lury-1, fkb-6, unc-70, erp72, pdfr-1, Y38C1AA.1, smc-4, flp-4, ima-3, C38H2.2, sym-2, thk-1, wrm-1, F47D12.9, clip-1, crt-1,
F46G10.2, tbb-4, larp-1, ZC449.5, mca-1, F54F2.6, tsp-14, T09B4.5, T09F3.2, nlp-49, marg-1, C54E4.4, K11G9.5, mbl-1, C04F6.2, mab-31, unc-108, kin-32, elb-1, ceh-48, exos-2, rskn-2, lgc-53, bre-3, F58D5.5,
sem-2, nhr-31, unc-6, R02F11.3, pdi-2, F32H5.3, dcn-1, let-756, T27A10.2, cal-2, unc-44, gei-3, tppp-1, C34F6.9, gld-2, dab-1, egl-46, oig-8, rilp-1, C47E8.11, chs-1, rig-1, fozi-1, ATPase, hrpk-1,
dig-1, dgn-1, ifbp-1, ast-1, flp-14, grsp-1, ain-1, mbf-1, scd-2, gck-1, T26A5.6, trh-1, his-71, nhr-3, npr-15, plr-1, hrpr-1, gtbp-1, ccar-1, chdp-1, ncs-2, Peroxidase, ncx-2, ztf-7

microRNA family (representative): cel-miR-1018
